Organism: Homo sapiens
Source: Enrichr library Elsevier Pathway Collection
Set type: genes taking part in a curated pathway
Resource: http://www.transgene.ru/disease-pathways/

Genes (33):
- CDK1 (cyclin dependent kinase 1)
- ANAPC4 (anaphase promoting complex subunit 4)
- ESPL1 (extra spindle pole bodies like 1, separase)
- STAG2 (STAG2 cohesin complex component)
- PTTG1 (PTTG1 regulator of sister chromatid separation, securin)
- CCNA2 (cyclin A2)
- ANAPC2 (anaphase promoting complex subunit 2)
- AURKB (aurora kinase B)
- SMC3 (structural maintenance of chromosomes 3)
- STAG1 (STAG1 cohesin complex component)
- MAD1L1 (mitotic arrest deficient 1 like 1)
- BUB1B (BUB1 mitotic checkpoint serine/threonine kinase B)
- ANAPC10 (anaphase promoting complex subunit 10)
- ANAPC1 (anaphase promoting complex subunit 1)
- ANAPC11 (anaphase promoting complex subunit 11)
- ANAPC7 (anaphase promoting complex subunit 7)
- NEK2 (NIMA related kinase 2)
- ANAPC5 (anaphase promoting complex subunit 5)
- ANAPC15 (anaphase promoting complex subunit 15)
- CDC27 (cell division cycle 27)
- SMC1A (structural maintenance of chromosomes 1A)
- CCNB1 (cyclin B1)
- CDC16 (cell division cycle 16)
- RAD21 (RAD21 cohesin complex component)
- CDC26 (cell division cycle 26)
- ANAPC16 (anaphase promoting complex subunit 16)
- CDC23 (cell division cycle 23)
- BUB3 (BUB3 mitotic checkpoint protein)
- BUB1 (BUB1 mitotic checkpoint serine/threonine kinase)
- CENPE (centromere protein E)
- ANAPC13 (anaphase promoting complex subunit 13)
- MAD2L1 (mitotic arrest deficient 2 like 1)
- CDC20 (cell division cycle 20)

Set: APC/C-CDC20 Complex
